# PD231321

Organism: Homo sapiens
Source: Probes & Drugs

Targets (4):
- MAPT (microtubule associated protein tau): biochemical pActivity 4.6
- LMNA (lamin A/C): biochemical pActivity 5.1
- GAA (alpha glucosidase): biochemical pActivity 4.85
- KDM4E (lysine demethylase 4E): biochemical pActivity 5.45
